HASPIN (histone H3 associated protein kinase)
Homo sapiens, KEA3, prePPI library

Content: binding partners predicted by PrePPI

Interacting proteins (109):
- CTR9 (CTR9 component of Paf1/RNA polymerase II complex)
- BIRC5 (baculoviral IAP repeat containing 5)
- SFN (stratifin)
- THAP11 (THAP domain containing 11)
- HERC5 (HECT and RLD domain containing E3 ubiquitin protein ligase 5)
- KIF18A (kinesin family member 18A)
- CDK9 (cyclin dependent kinase 9)
- IRS1 (insulin receptor substrate 1)
- TRIB3 (tribbles pseudokinase 3)
- RUVBL2 (RuvB like AAA ATPase 2)
- BUB1 (BUB1 mitotic checkpoint serine/threonine kinase)
- YWHAZ (tyrosine 3-monooxygenase/tryptophan 5-monooxygenase activation protein zeta)
- PRKACA (protein kinase cAMP-activated catalytic subunit alpha)
- ASF1B (anti-silencing function 1B histone chaperone)
- ECT2 (epithelial cell transforming 2)
- CHAF1A (chromatin assembly factor 1 subunit A)
- TERF1 (telomeric repeat binding factor 1)
- DNMT1 (DNA methyltransferase 1)
- CDC25A (cell division cycle 25A)
- KIFC1 (kinesin family member C1)
- STK25 (serine/threonine kinase 25)
- YWHAH (tyrosine 3-monooxygenase/tryptophan 5-monooxygenase activation protein eta)
- CDK1 (cyclin dependent kinase 1)
- CDCA8 (cell division cycle associated 8)
- TTK (TTK protein kinase)
- SRPK1 (SRSF protein kinase 1)
- MAPK1 (mitogen-activated protein kinase 1)
- TRIM28 (tripartite motif containing 28)
- CHAF1B (chromatin assembly factor 1 subunit B)
- MAPK12 (mitogen-activated protein kinase 12)
- KPNA6 (karyopherin subunit alpha 6)
- CHEK2 (checkpoint kinase 2)
- WDR5 (WD repeat domain 5)
- PKMYT1 (protein kinase, membrane associated tyrosine/threonine 1)
- FBXL6 (F-box and leucine rich repeat protein 6)
- SQSTM1 (sequestosome 1)
- KDM4B (lysine demethylase 4B)
- AURKA (aurora kinase A)
- EHMT1 (euchromatic histone lysine methyltransferase 1)
- FOXM1 (forkhead box M1)
- MATR3 (matrin 3)
- YWHAG (tyrosine 3-monooxygenase/tryptophan 5-monooxygenase activation protein gamma)
- STAT1 (signal transducer and activator of transcription 1)
- RBM4B (RNA binding motif protein 4B)
- GSK3B (glycogen synthase kinase 3 beta)
- CENPA (centromere protein A)
- PARP1 (poly(ADP-ribose) polymerase 1)
- HDAC1 (histone deacetylase 1)
- PLK1 (polo like kinase 1)
- PAK1 (p21 (RAC1) activated kinase 1)
- CCNF (cyclin F)
- BRCA2 (BRCA2 DNA repair associated)
- GRB2 (growth factor receptor bound protein 2)
- H3-4 (H3.4 histone, cluster member)
- TOP2A (DNA topoisomerase II alpha)
- YWHAE (tyrosine 3-monooxygenase/tryptophan 5-monooxygenase activation protein epsilon)
- SIN3A (SIN3 transcription regulator family member A)
- FBL (fibrillarin rRNA 2'-O-methyltransferase)
- CCNB2 (cyclin B2)
- SIRT1 (sirtuin 1)
- CDK2 (cyclin dependent kinase 2)
- SUV39H1 (SUV39H1 histone lysine methyltransferase)
- STAT3 (signal transducer and activator of transcription 3)
- NASP (nuclear autoantigenic sperm protein)
- TP53 (tumor protein p53)
- TRAF2 (TNF receptor associated factor 2)
- RAD54L (RAD54 like)
- NPM1 (nucleophosmin 1)
- HGS (hepatocyte growth factor-regulated tyrosine kinase substrate)
- CSNK2A1 (casein kinase 2 alpha 1)
- CCNA2 (cyclin A2)
- MCM2 (minichromosome maintenance complex component 2)
- SMARCA4 (SWI/SNF related BAF chromatin remodeling complex subunit ATPase 4)
- NCAPD3 (non-SMC condensin II complex subunit D3)
- H3C13 (H3 clustered histone 13)
- CDK4 (cyclin dependent kinase 4)
- CCNE1 (cyclin E1)
- BRCA1 (BRCA1 DNA repair associated)
- BUB1B (BUB1 mitotic checkpoint serine/threonine kinase B)
- PRC1 (protein regulator of cytokinesis 1)
- GSK3A (glycogen synthase kinase 3 alpha)
- CCND1 (cyclin D1)
- MAPK3 (mitogen-activated protein kinase 3)
- H3-3A (H3.3 histone A)
- SUV39H2 (SUV39H2 histone lysine methyltransferase)
- HELLS (helicase, lymphoid specific)
- CCND3 (cyclin D3)
- KDM1A (lysine demethylase 1A)
- CHEK1 (checkpoint kinase 1)
- FEN1 (flap structure-specific endonuclease 1)
- H2AX (H2A.X variant histone)
- HSP90AB1 (heat shock protein 90 alpha family class B member 1)
- CCNB1 (cyclin B1)
- AURKB (aurora kinase B)
- KIF23 (kinesin family member 23)
- RBL1 (RB transcriptional corepressor like 1)
- HMGA1 (high mobility group AT-hook 1)
- H3C1 (H3 clustered histone 1)
- ORC6 (origin recognition complex subunit 6)
- MTFR2 (mitochondrial fission regulator 2)
- HJURP (Holliday junction recognition protein)
- MTOR (mechanistic target of rapamycin kinase)
- SRC (SRC proto-oncogene, non-receptor tyrosine kinase)
- YWHAQ (tyrosine 3-monooxygenase/tryptophan 5-monooxygenase activation protein theta)
- EP300 (EP300 lysine acetyltransferase)
- PFAS (phosphoribosylformylglycinamidine synthase)
- MYC (MYC proto-oncogene, bHLH transcription factor)
- EGFR (epidermal growth factor receptor)
- TERF2 (telomeric repeat binding factor 2)
